Disease: Fanconi anemia complementation group U
Species: Xenopus tropicalis
Database: Alliance of Genome Resources disease annotations
Description: A Fanconi anemia that has material basis in homozygous mutation in the XRCC2 gene on chromosome 7q36.
Identifier: DOID:0111085
Synonyms: Fanconi anemia of complementation group U; FANCU
Parent terms: is a autosomal recessive disease; is a Fanconi anemia
Evidence codes: IEA electronic annotation

Associated genes (1):
- xrcc2 (DNA repair protein XRCC2-like): implicated via orthology, IEA based on XRCC2 (Hsa)
